Organism: Homo sapiens
Source: Harmonizome dataset GeneRIF Biological Term Annotations
Set type: biological term
Association: gene-biological term associations from literature-supported statements describing functions of genes
Measurement: association by literature curation

Genes (10):
- TJP1 (tight junction protein 1)
- KLF5 (KLF transcription factor 5)
- KLF6 (KLF transcription factor 6)
- KLF8 (KLF transcription factor 8)
- KLF2 (KLF transcription factor 2)
- NOS2 (nitric oxide synthase 2)
- KLF13 (KLF transcription factor 13)
- HBB (hemoglobin subunit beta)
- OCLN (occludin)
- CLDN5 (claudin 5)

Gene list: caccc
